Fukuyama congenital muscular dystrophy
Xenopus laevis, Alliance of Genome Resources disease annotations

A congenital muscular dystrophy-dystroglycanopathy type A that is characterized by muscle weakness, failure to thrive, severe intellectual and developmental disability, impaired vision and cardiac abnormalities and has material basis in mutation in the FKTN gene that produces the fukutin protein.

Identifier: DOID:0050559
Synonyms: FCMD; Fukuyama CMD; Fukuyama muscular dystrophy; Fukuyama Syndrome; Fukuyama type cerebromuscular dystrophy; Fukuyama type congenital muscular dystrophy
Parent terms: is a congenital muscular dystrophy-dystroglycanopathy type A
Evidence codes: IEA electronic annotation

Associated genes (3):
- dag1.S (dystroglycan 1 S homeolog): marker via orthology, IEA based on DAG1 (Hsa)
- dag1.L (dystroglycan 1 L homeolog): marker via orthology, IEA based on DAG1 (Hsa)
- fktn.S (fukutin S homeolog): marker via orthology, IEA based on FKTN (Hsa)
